Organism: Macaca mulatta
Source: Gene Ontology annotations
Aspect: biological process
Evidence codes: IEA electronic annotation

Genes annotated directly (1):
- NLGN1 (neuroligin 1): involved in, IEA

GO term: neurexin clustering involved in presynaptic membrane assembly
The receptor clustering process involved in assembly of the presynaptic membrane in which neurexins are localized to distinct domains in the cell membrane. Neurexins are synaptic cell surface proteins which act as cell recognition molecules at nerve terminals.
Identifier: GO:0097115
Synonyms: presynaptic neurexin clustering
Parent terms: is a receptor clustering; part of presynaptic membrane assembly
